Organism: Homo sapiens
Source: Enrichr library PFOCR Pathways 2023
Set type: genes read from a pathway figure of a published paper
Resource: https://pfocr.wikipathways.org/

Genes (9):
- C1QC (complement C1q C chain)
- CTSD (cathepsin D)
- CTSE (cathepsin E)
- GPNMB (glycoprotein nmb)
- GUSB (glucuronidase beta)
- MMP9 (matrix metallopeptidase 9)
- MPEG1 (macrophage expressed 1)
- SNX6 (sorting nexin 6)
- TCL1A (TCL1 family AKT coactivator A)

Gene list: PMC6429457 F4
Study: PMC6429457
